Organism: Bos taurus
Source: Gene Ontology annotations
Aspect: biological process
Evidence codes: IEA electronic annotation

Genes annotated directly: involved in, IEA (4):
- IL17RC (interleukin 17 receptor C)
- IL17A (interleukin 17A)
- TRAF3IP2 (TRAF3 interacting protein 2)
- TRAF6 (TNF receptor associated factor 6)

GO term: interleukin-17A-mediated signaling pathway
The series of molecular signals initiated by interleukin-17A binding to its receptor on the surface of a target cell, and ending with the regulation of a downstream cellular process, e.g. transcription.
Identifier: GO:0038173
Synonyms: IL-17A-mediated signaling pathway; IL17A signaling pathway; interleukin-17A-mediated signalling pathway
Parent terms: is a cytokine-mediated signaling pathway
